Organism: Homo sapiens
Source: Harmonizome dataset COMPARTMENTS Text-mining Protein Localization Evidence Scores
Set type: cellular component
Association: protein-cellular component associations from automated text-mining of biomedical literature
Measurement: association by text-mining

Genes (1651):
DNAH8, TP53, CASP3, FOS, AKT1, INS, BAX, ESR1, JUN, CD4, TNF, SOD2, H3-3B, H3-3A, H3-7, PPARG, CAT, ACP3, ALB, PCNA, CALM2, CALM1, CALM3, DECR1, PARP1,
AR, POMC, NFKBIA, PPARA, CDH1, CD34, CCND1, HSPA4, MGAM, TPM1, PGR, GFAP, BCL2L1, SRC, NR3C1, GUSB, TH, STAT3, FN1, CASP9, ENO2, SYP, IL1B, CTSD, TGFB1,
PTGS2, CASP8, ERBB2, NPY, GLB1, ALPP, ALPL, ALPG, ANXA5, CREB1, MAPT, IL6, EGFR, MAP2, MTOR, HDAC9, DNTT, CTSB, ATM, NGF, HRAS, H2AC18, H2AC19, H2AC20, IGF1,
SST, CSN1S1, CDC42, CDKN2A, LEP, RAC1, RAC3, CTSS, CDKN1A, NES, HMOX1, VCL, MAPK8, TF, ICAM1, TAC1, GSTA2, GSTA4, GSTA1, CRH, GPX1, GSTA3, REL, H2AX, NPS,
GNRH1, BRCA1, RELA, TUBA1A, PLN, GPX4, BIRC5, EIF2AK3, TLR4, STAT1, AIFM1, HNF4A, H4C13, H4C16, H4C6, H4C14, H4C3, H4C2, H4C1, H4C5, H4C4, H4C12, H4C11, H4C9, H4C8,
H4C15, GAPDH, CD68, RYR1, ACTG1, CALR, MAP4, GPX5, LYZ, VDR, MDM2, CALCA, NOTCH1, TNNT2, TXN, HSP90AA1, HLA-B, GCG, CHAT, CDK1, CDK2, TOP1, DNM2, MYLK, RNASEH2A,
BDNF, KRAS, DDIT3, HMGB1, AHR, PRKN, ACTB, XPO1, HIF1A, XBP1, BECN1, FGF2, MMP9, TTN, MYOD1, CHGA, CS, BCL2, ANK1, ESR2, MYH6, LAMP1, PTEN, FTH1, FTL,
SMAD2, MPO, SIRT1, CANX, DES, PRL, TFRC, NR1H4, CCL2, ACHE, CCNB1, NFAT5, MBP, KRT7, GOT2, GSN, MB, CALD1, EZR, HDAC1, CD44, RAD51, VIM, VEGFA, F8,
DMD, MDH1, NFE2L2, MDH2, HK1, MYOG, TSPO, ERN1, CALB1, NR1I2, ATP4A, ATP12A, IFNA1, IL2, RBFOX3, CALB2, JAK2, PTH, TYR, CXCL8, CCK, MYC, NOS3, SMARCA4, EGR1,
PTPA, GBA1, FASLG, PVALB, LMNA, NR1I3, CTSL, CD79A, ATF6, ATP11A, TG, TNFSF10, CDH2, DNMT3B, CYP1A1, LGALS4, RB1, RARS1, NCAM1, HBA2, FOXO1, GLUL, DIABLO, CDK4, XIAP,
HBA1, HNF1A, KRT8, ATF4, SMAD3, MAPK3, MMP2, AURKB, EEF1A1, NPPA, PXN, PLK1, UCP2, SMAD4, MSN, VCAM1, CREBBP, P4HB, CASQ2, TERT, SRY, PKM, HSP90B1, CHEK1, SMUG1,
PRKDC, CASQ1, UCP1, HSPD1, CYP2B6, KLK3, ATP2A2, TRH, AFP, DNMT1, EIF2S1, RHO, GJA1, TAT, TJP1, TNNI3, GSK3B, TFAM, FOXM1, VWF, BCL2L11, RPS6KB1, NANOG, MKI67, INSR,
CARD17P, NR5A1, SREBF1, CTNNB1, ATG5, CSF2, FGF1, ACE, SP1, GOT1, CTCF, NRAS, HNRNPC, IRF3, DBH, GAL, TNFRSF11B, RDX, EPB41, PKLR, PLA2G1B, ZHX2, SRF, GSR, NEFH,
GAD2, SMARCA2, TLR9, M6PR, TLR2, KEAP1, DCTN1, MAPK14, PFN1, KRT5, B3GAT1, IDH2, NUCLEOLIN, NTS, ELANE, BRCA2, HSPA8, MYO5A, CCR5, LTF, HTT, KRT20, BCS1L, MACROH2A1, NSF,
DHFR, WT1, APOE, PPARD, MRE11, PDYN, MLH1, NPM1, PLEK, RYR2, NT5E, HNRNPDL, PFN2, H2AB2, G6PD, CFTR, KRT14, NOS2, MYD88, REN, H2AB1, GAA, LAMP2, ITGAM, KRT18,
FASN, AGRP, H2AZ2, H2AC8, H2AC4, MACROH2A2, EZH2, H2AC11, NFIX, CDKN1B, MYB, SYN1, H2AC12, GATA4, H2AJ, H2AC17, H2AC14, H2AC7, EEA1, PORCN, PFN4, NFIC, EEF2, UCP3, SHH,
SOX2, IVL, PPIG, NFATC1, DNASE1, MSH2, CAST, CDC20, GHRL, MATK, PYGM, STAR, H2BC1, RXRA, AVP, NF1, PYGL, NEFM, H2BC7, H2BC4, PYGB, H2BC26, H2BC18, H2BC5, H2BC9,
THY1, IGF2, CAV1, RPS6, HSF1, HCRT, MSH6, MECP2, FMN1, GAST, LDLR, STIM1, TLR3, ERVW-1, SPTB, ACO2, APP, KAT2B, PDGFB, TNFRSF1A, PRNP, LEPR, APAF1, KNG1, NPC1,
YY1, PML, DDX19B, HSPA5, MCM7, IGF2R, G6PC1, RAD50, PTPN11, CBS, NKX2-1, PENK, CASR, IRF1, IRS1, CTTN, CDK9, MLANA, NCOA1, RELB, DCX, POLI, GRP, CYP2E1, ATG7,
HDAC2, RARA, FSCN1, FURIN, ODC1, CRYAB, TBP, EIF4E, PRF1, CDK5, NFIA, MAP1B, FBP1, FBLL1, CD63, BUB1B, RUNX2, CD86, HBE1, HLA-C, NGFR, PGK1, TLR7, IL1A, CDX2,
SELE, RAC2, ABCB1, WAS, FLG, ATR, SQSTM1, MAOB, EDN1, CARTPT, GCK, HDAC3, NFIB, GHRH, SRSF2, ITGA2, BIRC3, EEF1A1P6, PFKM, HSD3B1, OGDH, CD40, ANXA2, ETS1, FDX1,
ARF1, MCM2, SEPTIN5, GDNF, XRCC6, THRA, DNM1L, HLA-A, ENDOG, POLG, GLI1, VIP, HEXA, ACR, MAOA, NR0B2, PROM1, PTMS, BGLAP, GLA, NCOR1, LGALS3, VASP, CA2, DICER1,
PPIF, FLNA, SIRT3, RIGI, RET, SCARB1, CYP3A4, STAT6, FUT4, RAB1B, FANCD2, CTSK, SPP1, CYB5A, FXN, ARSA, S100B, OGT, ADCY2, IL10, FOXP2, KRT19, MAP1LC3B, KLF4, CXCL10,
IKBKB, LAP3, MFN2, ARF3, MNX1, SMPD1, PSEN1, RAD52, SAR1A, CXCL12, GOLPH3, BAG1, SCARB2, PTPN12, LEF1, MARS1, HDAC6, DAXX, PPP1R12A, VCP, RBPJ, ITPR1, CD36, KIF11, MIB1,
SRSF1, RAP2B, NUMA1, BCR, EMD, PAX2, BCL6, HNRNPA1, AGXT, ARF6, YBX1, CDC6, CASP2, SREBF2, JUND, EWSR1, F2, EDA, CBL, OPRM1, PPY, UCN, APOBEC3G, PNMT, MYEF2,
GRB2, NFKBIB, PTPRD, MET, RNASE1, RAG1, ATF3, PRC1, GRIN2B, OCLN, DNAH9, SELP, CTSC, CENPB, BCHE, CRAT, NR0B1, EIF4EBP1, CAMK2G, CASP7, KITLG, PAK1, BIRC2, FADD, BMI1,
PPARGC1A, PRDX5, UBE2H, WRN, LCK, ELAVL1, GRIA1, DNMT3A, CDC25C, NEB, CDH5, SYT1, SOCS3, MARCHF7, GLS2, DSP, SLC2A1, GLS, SIRT2, SOX9, IL4, CNTLN, PTPN3, MYL12A, FOXP3,
PTCH1, FYN, ORAI1, PTPRC, CRYZ, OTC, KLF10, ABCA1, PAX6, NF2, ITPR3, PLAU, ALK, ILK, RAB27A, TSG101, ZEB1, UGT1A1, NR3C2, FUS, FOSB, SLC18A2, IDUA, HNF1B, AIF1,
RAB3A, GZMB, CCNT1, TRAF6, BANF1, SNRNP70, SMAD7, MYF5, MECOM, MYBPC3, TOP3A, WNT3A, RAB1A, CYP7A1, IGF1R, KAT5, NTF3, ARSH, MUC5B, CTSA, BMP2, CNR1, KDM1A, SP100, HMGB2,
MITF, B2M, ATP2A1, TERF1, ESRRA, PHB1, EIF4G1, MMUT, MBTPS1, STAT5A, PTHLH, SYK, IFNB1, PKD1, ACOX1, POR, CD38, GADD45A, GCLC, SLC17A6, NR5A2, HTR1A, NFE2, UNG, APOB,
CCL3, IL3, TXNRD2, GTF2B, NPHS1, SKP1, AXIN1, IDH1, GGT1, PLG, VDAC1, STAT2, BUB1, CD19, MYO6, BNIP3, HMGCR, SDF4, CYP1A2, HPRT1, SFTPB, TAGLN, SUV39H1, SCG2, AKR1B1,
GAP43, SLC17A7, ESPL1, CD99, BMP4, PI3, NDUFA1, ATIC, NQO1, VAV1, IRF7, SERPINB1, TGOLN2, CCN2, STAT5B, MYL2, DAG1, OGG1, APC, FOSL1, LGALS1, SCD, LMNB1, SKP2, MUC1,
FGFR1, GATA3, ADA, SMARCB1, AGO2, TTR, MMP1, COPS5, MYH7, ATP5PO, PGRMC1, MYH9, TARDBP, CLOCK, TAP1, MYH11, CEBPB, KRT1, CDSN, CNTF, DYNC1H1, NPC2, HEXB, CSNK2A1, TNS1,
COX4I1, RPS16, HK2, CBX5, CRP, ACTA1, ANXA1, GALC, PABPN1, DAO, PC, CHGB, CENPC, CD5, CD40LG, DNAJB1, MT-ATP8, CAPN2, HMGA1, TPI1, AGER, NCOA2, JUP, DNAH5, FLT1,
S100A4, RUNX1, RPS19, BBOX1, NPR1, SPTA1, HDAC4, LMAN1, TAPBP, STK11, AMELY, CA4, JAK1, BRD4, SLC25A17, CD80, HTRA2, TNC, CENPE, PKN1, SMN2, PTBP1, PKD2, PTER, LORICRIN,
RAG2, VPS4A, CCND3, CORT, AGT, PCNT, THRB, MAPK9, RAN, SLC25A16, LOX, ADCYAP1, CACNA1S, FKBP1A, SERPINE1, CLIP1, LPL, CEBPD, GAD1, PIWIL1, XPA, MRC1, PPT1, MX1, BACE1,
INCENP, ZKSCAN7, NME2, CTSG, LIG4, BCL10, GATA2, AMELX, TIA1, PSIP1, CASP6, ABCG2, TYRO3, SEBOX, SCP2, RFC2, COIL, RNASE3, CTRL, CRHR1, PIK3C3, MYBPC1, XPC, RHOB, PTTG1,
PRTN3, RAD21, PPIA, LIG1, HMGA2, MARCKS, CYP1B1, SLC18A3, AICDA, ERCC1, GSTP1, NR4A1, NDUFAB1, PDLIM7, CDK6, MSTN, DROSHA, LIG3, ATG12, RPL11, FSCN2, MEF2C, PCK2, NEUROD1, TYMS,
MYCN, ITGA2B, ACTN4, SLC8A1, TPH1, FGFR2, IQGAP1, ULK1, FOXA2, SNRPA, SMO, PCK1, MYOCD, TIMP1, DNAH14, DNAH12, FOXO3, MAPK1, PAFAH1B1, E2F4, PRKD1, PDGFRA, GRIN2A, FEN1, VAPA,
TCF3, PSAP, HGS, AGA, S100A9, STX1A, AMPH, FOXA1, NR2F2, FBXO32, IDS, ROCK1, TICAM2, ALOX5, TRPV1, MEA1, RFC1, SUMO2, CMA1, PTGS1, KDR, SEC61A1, GPI, USF1, CABIN1,
AQP4, FSCN3, PTPN1, NR1H3, PPA1, HDAC5, PER2, RPS3, CTSH, CDT1, MDC1, SERPINA4, TRDN, CDC14A, NOX4, FANCA, PLAT, PARG, NR4A2, XRCC1, GNPAT, PIK3C2A, CSN2, ZYX, MEN1,
PRM1, IL2RA, LATS1, KRT86, GUCY2C, MMP3, PMEL, CCND2, QDPR, INA, MCF2, SIRT6, PSMC6, NRF1, TFE3, ATP7A, MCM8, MMP7, ASXL1, CAMK2B, CLN3, KRT10, SNAP23, RAB8A, DKK1,
LBR, RIPK1, SAG, POU5F1, ATXN3, PABPC1, HNRNPK, RARB, LDHA, SLC35A2, FMR1, CPE, TGM1, GMNN, CP, SMC3, DYNLL1, C5AR1, MAVS, DYRK1A, IMMT, LYN, EPS15, PPP1CA, MFN1,
UGT1A9, CLEC10A, OPA1, CXCL1, PYY, TRIM21, LRP2, VHL, RFC5, GPR162, MAF, PTGER4, UBTF, UBE2S, SFTPC, PAX8, KDELR1, SUMO3, ACKR1, CST3, HSPA9, NEFL, GPER1, CHRNA4, UGT1A10,
NDUFB11, RACK1, UGT1A4, HSPA1A, AXIN2, PLK4, MC4R, UGT1A5, RFC4, RFC3, GJB2, MMP10, SELENOS, ACP2, LDB3, TOMM20, UGT1A7, ATP6V0A1, FES, MYO7A, OLIG2, AMD1, F3, SLC17A5, CRABP2,
CXCR4, MC1R, LRRK2, NEDD4, APOA1, CENPS, ABL1, RPL5, RPS6KA5, TFAP2A, HBG2, CR1, UGT1A8, SETD1A, CASP4, HMGB3, CSF1R, PDPN, ISL1, COA8, U2AF2, GFER, PAX5, IAPP, OXTR,
PAX7, SIRT5, ATRX, BCL3, FECH, GH1, GSTM2, SERPINE2, TYRP1, RPS14, ENO1, VAMP2, PLCG1, DNM1, CDK7, SLC1A2, WNT1, AURKA, TACR1, SP6, LAMA3, MUC2, ERBB4, HYOU1, KRT81,
ENGASE, ID1, HLA-DMA, NHERF1, SIRT4, PRMT1, TOPBP1, ANXA7, NUP153, ERCC2, AMACR, DDB1, IRS2, TYMP, TWNK, UTRN, CTNND1, LIMK1, CDC45, ESRRG, TAF8, SLK, MLXIPL, NFYA, ZNF135,
UGT1A3, ZBTB16, PROS1, RPL32, SARS1, CDC25A, HDC, CUL1, IGHV3-30, BAG2, MGAT5, JAG2, TGM2, CKM, CREM, UBE2K, AQP2, SATB1, DRD2, MCOLN1, TWIST1, PAX3, ERBB3, YME1L1, RASSF1,
SERPINA1, DMPK, CCL5, KIF3A, FOXO4, PLS1, SYVN1, SERPINB6, ARHGAP1, ARRB1, GP2, PPP1R15A, HVCN1, PRKAR1A, TGFB2, CLU, DPP4, NXF1, TNFRSF1B, ARNT, PPP2CA, ACAA1, PF4, IARS1, EP300,
BTK, CDC7, DDC, HAO2, NDUFA5, RAB5A, SPARC, VAMP3, THBD, CDKN1C, GYPE, STMN1, ADRB2, RPS6KA1, THRSP, MGAT4C, HAO1, ETV4, GLI2, DCT, ARHGDIA, TYK2, PAPSS1, MTA1, SIRT7,
KISS1, AKT2, BDP1, RAD18, TOMM40, TGFBR2, ATP2C1, ITGB3, ERCC4, WNT5A, HEXD, SMN1, TRAF3, ID2, TPP1, CA9, SPG7, GHR, ABCD1, RANBP2, NUP98, MAP2K1, IRAK1, KIT, AP2M1,
ANG, CFL1, ZP3, GSTM1, FLNC, KRT16, MARK2, AGTR1, CYLD, SCGB1A1, UGT1A6, HNRNPA2B1, NFKB1, CRK, CSH2, TPX2, CPT1A, FBXO17, NRL, LPA, ROCK1P1, ABCC3, KHDRBS1, CLEC3A, LPO,
MAG, NAGLU, GATA6, FKBP4, MAP3K5, MUS81, HBB, USF2, DBI, MYO1A, NEXN, RAB11A, YAP1, HSD17B4, F2R, CD69, BUB3, RALA, NUTF2, FGF7, CRX, DLL1, CAMP, SLC6A4, NFATC3,
LALBA, MALT1, APPL1, MMP13, PEX14, SERPINH1, NRIP1, PLK2, PRDX6, ATP2A3, PMS2, CLEC2B, KMT2A, AP1M2, OAT, PIN1, ARHGEF1, PPP4C, PRDX1, RING1, DCTN2, PSEN2, WEE1, KPNA2, HLA-DRB1,
LCN2, MED1, TRPC1, TSC2, GNE, CRYAA, JAG1, RTN4, RAF1, SUZ12, MBNL1, RPS2, HPGDS, ZEB2, HNMT, CD9, KRT17, TGFBR1, ANPEP, RCC1, ARSB, TPM2, PPBP, TNFSF13B, S100A6,
EXO1, MMP14, HSD11B2, CCNA2, CD24, NONO, MEF2A, MCM3, STK38, GAN, NEK2, SDHB, SGK1, CYTH1, PNPT1, CDA, SLC1A3, NOG, NOTCH4, ISG20, GHSR, SPAST, ATF2, PHB2, CHD1,
CLDN7, POU5F1B, CRYGS, CAV3, ZFY, GLI3, DDX47, CARM1, SPO11, CENPF, RANBP1, CBX3, ADM, SV2A, MYBPC2, HADH, IL17A, TRAC, PDIA3, PRMT5, GRN, STX6, NPTX2, TPM3, FABP4,
PYCR1, HSPB1, TLR5, CASK, SUMO1, TLR8, TFEB, PPP1CC, SLBP, DNAJC5, LDHB, ASPH, ACAN, RAD9A, SHMT1, APBB1, ARRB2, PLIN2, CD7, NME4, CSH1, HOXA9, TOP2B, NOTCH2, REST,
PDGFRB, CSTB, RPL22, GJB6, PRLR, ATXN1, USH2A, RAE1, IFI30, EMP2, GRM1, NPPB, ABCB11, APRT, CSNK2B, ATG16L1, TAL1, CYP11B2, GABARAP, COX5A, CLDN1, NR2C2, ELAVL3, MIF, CSK,
BBC3, ACTA2, ROCK2, SERPINA6, FBXW7, TIMELESS, SLC2A2, UBE3A, THBS1, PPP3CA, NDC1, PCLAF, UBB, NIPBL, CDC25B, HPR, TXN2, TBX1, SLC11A2, COL1A2, ETS2, NOTCH2NLA, PPP1R14A, LARS1, NFYB,
NR4A3, EHHADH, TMOD4, SLC5A5, MYF6, TBK1, RNASEL, RPS27A, NLRP3, GYPC, LIPE, RFX1, CYP27B1, MYOM2, PIK3CA, RASA1, MYLK3, CTNS, AMFR, CPB1, HNRNPU, TIMM23, FLT3, SMARCA5, ASCL1,
RPS12, MTR, SNRPN, GTF3C1, ME3, SETD2, AIRE, SIN3A, KIF5B, YWHAQ, RBP3, LMNB2, ADSS2, CGB8, SRI, ESRRB, CCL13, IFNG, RBP1, ILF3, STAU1, KISS1R, DBN1, PPP3CB, CIITA,
CGB3, DVL1, FANCC, ANXA4, ISG15, ANLN, CKAP5, MAP2K4, PPP1CB, CENPV, MYH2, ERCC5, TKT, RNF8, CD81, AREG, NME3, MYO1C, BST2, IGFBP3, ALLC, CYP26A1, POT1, HAND2, EDNRB,
TMSB4X, DGCR8, NRG1, MMP11, ITGB1, CDC27, OXT, UQCRFS1, DNASE2, RPL13A, RELN, ERAP1, POLR2A, CXCR2, CIB1, EIF2AK4, TRIM37, PTGDS, HADHA, THPO, MTTP, EDNRA, SGSH, SOX10, EPOR,
CGB5, CGB7, DEK, GGT2P, NAPA, CD163, SLC4A1, DLG1, CHCHD4, GRM5, HBEGF, PKD1P6, PRM2, NR2E3, MYO1E, E2F1, NR6A1, NFATC2, CTLA4, ACLY, TNFRSF10B, RGN, TIMP2, UGCG, MPG,
HEXIM1

Set: intracellular organelle
Organized structure of distinctive morphology and function, occurring within the cell. Includes the nucleus, mitochondria, plastids, vacuoles, vesicles, ribosomes and the cytoskeleton. Excludes the plasma membrane. (Gene Ontology, GO_0043229)
